# reduced subcutaneous adipose tissue

Organism: Homo sapiens
Source: Harmonizome dataset HPO Gene-Disease Associations
Set type: phenotype
Association: gene-phenotype associations by mapping disease genes to disease phenotypes
Measurement: association by data aggregation

The presence of an abnormally reduced amount of subcutaneous adipose tissue. (Human Phenotype Ontology, HP_0003758)

Genes (11):
- CAV1 (caveolin 1)
- ERCC6 (ERCC excision repair 6, chromatin remodeling factor)
- ERCC8 (ERCC excision repair 8, CSA ubiquitin ligase complex subunit)
- INSR (insulin receptor)
- LMNA (lamin A/C)
- NAA10 (N-alpha-acetyltransferase 10, NatA catalytic subunit)
- PPARG (peroxisome proliferator activated receptor gamma)
- PPP1R3A (protein phosphatase 1 regulatory subunit 3A)
- PSMB8 (proteasome 20S subunit beta 8)
- SKI (SKI proto-oncogene)
- ZMPSTE24 (zinc metallopeptidase STE24)

Link: http://compbio.charite.de/hpoweb/showterm?id=HP:0003758
